TCF25
Homo sapiens, Enrichr library BioPlex 2017

Set type: proteins that physically interact with the named protein or belong to its complex
Resource: http://bioplex.hms.harvard.edu/

Genes (11):
AMD1, BCKDHB, CTSG, DCAF5, FGL1, GPRASP2, IQCN, KLHL2, PPAN, SHPK, USP7
